Organism: Mus musculus
Source: Enrichr library MGI Mammalian Phenotype Level 4 2024
Set type: genes associated with a phenotype
Resource: http://www.informatics.jax.org/

Genes (9):
Atcay Dio1 Gfra4 Lrpap1 Slc26a7 Thra Thrb Tpo Tshr

Set: Abnormal Thyroid Gland Physiology MP:0002876
